Muscle stiffness
Homo sapiens, Human Phenotype Ontology gene annotations

A condition in which muscles cannot be moved quickly without accompanying pain or spasm.

Identifier: HP:0003552
Parent terms: is a Abnormal muscle physiology
Child terms with annotated genes: Axial muscle stiffness (1); Exercise-induced muscle stiffness (8); Leg muscle stiffness (16)

Genes with this phenotype in their diseases (63):
- RNU7-1 (RNA, U7 small nuclear 1): Aicardi-Goutières syndrome (ORPHA:51, occasional)
- ARX (aristaless related homeobox): X-linked spasticity-intellectual disability-epilepsy syndrome (ORPHA:3175, very frequent)
- DHCR24 (24-dehydrocholesterol reductase): Desmosterolosis (ORPHA:35107, very frequent)
- KCNJ18 (potassium inwardly rectifying channel subfamily J member 18): Thyrotoxic periodic paralysis (ORPHA:79102, frequent)
- DYSF (dysferlin): Miyoshi myopathy (ORPHA:45448)
- RYR1 (ryanodine receptor 1): Central core disease (ORPHA:597, frequent); Malignant hyperthermia of anesthesia (ORPHA:423, frequent)
- TK2 (thymidine kinase 2): Autosomal recessive progressive external ophthalmoplegia (ORPHA:254886, occasional)
- CRYAB (crystallin alpha B): Alpha-B crystallin-related late-onset myopathy (ORPHA:399058, occasional)
- RNASEH2B (ribonuclease H2 subunit B): Aicardi-Goutières syndrome (ORPHA:51, occasional)
- KIF11 (kinesin family member 11): Microcephaly-chorioretinopathy-lymphedema syndrome (ORPHA:2526, occasional)
- FGFR1 (fibroblast growth factor receptor 1): Encephalocraniocutaneous lipomatosis (ORPHA:2396, frequent)
- SLC6A5 (solute carrier family 6 member 5): Hereditary hyperekplexia (ORPHA:3197, very frequent); hyperekplexia 3 (OMIM:614618)
- ADAR (adenosine deaminase RNA specific): Aicardi-Goutières syndrome (ORPHA:51, occasional)
- PRKAR1B (protein kinase cAMP-dependent type I regulatory subunit beta): PRKAR1B-related neurodegenerative dementia with intermediate filaments (ORPHA:412066, frequent)
- KRAS (KRas proto-oncogene, GTPase): Encephalocraniocutaneous lipomatosis (ORPHA:2396, frequent)
- LSM11 (LSM11, U7 small nuclear RNA associated): Aicardi-Goutières syndrome (ORPHA:51, occasional)
- ATAD1 (ATPase family AAA domain containing 1): Hereditary hyperekplexia (ORPHA:3197, very frequent)
- CACNA1S (calcium voltage-gated channel subunit alpha1 S): Thyrotoxic periodic paralysis (ORPHA:79102, frequent); Malignant hyperthermia of anesthesia (ORPHA:423, frequent)
- HSPG2 (heparan sulfate proteoglycan 2): Schwartz-Jampel syndrome type 1 (OMIM:255800, 18/18)
- RNASEH2C (ribonuclease H2 subunit C): Aicardi-Goutières syndrome (ORPHA:51, occasional)
- STIM1 (stromal interaction molecule 1): myopathy, tubular aggregate, 1 (OMIM:160565)
- ANO5 (anoctamin 5): Distal anoctaminopathy (ORPHA:399096, frequent)
- MYPN (myopalladin): Childhood-onset nemaline myopathy (ORPHA:171439, frequent)
- HINT1 (histidine triad nucleotide binding protein 1): Autosomal recessive axonal neuropathy with neuromyotonia (ORPHA:324442, occasional); Gamstorp-Wohlfart syndrome (OMIM:137200)
- KAT6A (lysine acetyltransferase 6A): KAT6-related intellectual disability-craniofacial anomalies-cardiac defects syndrome (ORPHA:457193, frequent)
- GLRB (glycine receptor beta): Hereditary hyperekplexia (ORPHA:3197, very frequent); hyperekplexia 2 (OMIM:614619, 9/9)
- TPM3 (tropomyosin 3): Childhood-onset nemaline myopathy (ORPHA:171439, frequent)
- REEP2 (receptor accessory protein 2): hereditary spastic paraplegia 72 (OMIM:615625, 5/10)
- ACTA1 (actin alpha 1, skeletal muscle): Childhood-onset nemaline myopathy (ORPHA:171439, frequent)
- MYO5A (myosin VA): Neuroectodermal melanolysosomal disease (ORPHA:33445, occasional)
- IFIH1 (interferon induced with helicase C domain 1): Aicardi-Goutières syndrome (ORPHA:51, occasional)
- SIL1 (SIL1 nucleotide exchange factor): Marinesco-Sjögren syndrome (ORPHA:559, frequent)
- POLG (DNA polymerase gamma, catalytic subunit): Autosomal recessive progressive external ophthalmoplegia (ORPHA:254886, occasional)
- SLC2A1 (solute carrier family 2 member 1): Classic glucose transporter type 1 deficiency syndrome (ORPHA:71277, frequent)
- CLCN1 (chloride voltage-gated channel 1): myotonia congenita, autosomal recessive (OMIM:255700, 25/27); Thomsen and Becker disease (ORPHA:614, very frequent); myotonia congenita, autosomal dominant (OMIM:160800, 7/9)
- TOP3A (DNA topoisomerase III alpha): Autosomal recessive progressive external ophthalmoplegia (ORPHA:254886, occasional)
- TNFRSF1A (TNF receptor superfamily member 1A): TNF receptor 1-associated periodic fever syndrome (OMIM:142680)
- CPT2 (carnitine palmitoyltransferase 2): Late-Onset Carnitine Palmitoyltransferase II Deficiency (OMIM:255110)
- KCNA1 (potassium voltage-gated channel subfamily A member 1): Episodic ataxia type 1 (ORPHA:37612, frequent)
- CNBP (CCHC-type zinc finger nucleic acid binding protein): Proximal myotonic myopathy (ORPHA:606, frequent)
- SCN4A (sodium voltage-gated channel alpha subunit 4): Myotonia fluctuans (ORPHA:99734, very frequent); paramyotonia congenita of Von Eulenburg (OMIM:168300, 3/3); potassium-aggravated myotonia (OMIM:608390); 1 more
- KLHL41 (kelch like family member 41): Childhood-onset nemaline myopathy (ORPHA:171439, frequent)
- KPNA3 (karyopherin subunit alpha 3): spastic paraplegia 88, autosomal dominant (OMIM:620106, 2/2)
- MYOT (myotilin): Distal myotilinopathy (ORPHA:98911, frequent); myofibrillar myopathy 3 (OMIM:609200)
- SPG7 (SPG7 matrix AAA peptidase subunit, paraplegin): hereditary spastic paraplegia 7 (OMIM:607259, 32/42)
- KBTBD13 (kelch repeat and BTB domain containing 13): Childhood-onset nemaline myopathy (ORPHA:171439, frequent); nemaline myopathy 6 (OMIM:609273)
- PSAP (prosaposin): Infantile Krabbe disease (ORPHA:206436, occasional)
- ACADVL (acyl-CoA dehydrogenase very long chain): very long chain acyl-CoA dehydrogenase deficiency (OMIM:201475)
- TREX1 (three prime repair exonuclease 1): Aicardi-Goutières syndrome (ORPHA:51, occasional)
- TPM2 (tropomyosin 2): Childhood-onset nemaline myopathy (ORPHA:171439, frequent)
- GPHN (gephyrin): Hereditary hyperekplexia (ORPHA:3197, very frequent)
- RNU4ATAC (RNA, U4atac small nuclear): Microcephalic osteodysplastic primordial dwarfism types I and III (ORPHA:2636, very frequent)
- SAMHD1 (SAM and HD domain containing deoxynucleoside triphosphate triphosphohydrolase 1): Aicardi-Goutières syndrome (ORPHA:51, occasional)
- AOPEP (aminopeptidase O (putative)): dystonia 31 (OMIM:619565, 1/5)
- CAVIN1 (caveolae associated protein 1): congenital generalized lipodystrophy type 4 (OMIM:613327, 11/14)
- GALC (galactosylceramidase): Infantile Krabbe disease (ORPHA:206436, occasional)
- GLRA1 (glycine receptor alpha 1): Hereditary hyperekplexia (ORPHA:3197, very frequent)
- PANK2 (pantothenate kinase 2): Classic pantothenate kinase-associated neurodegeneration (ORPHA:216866, frequent)
- LDHA (lactate dehydrogenase A): glycogen storage disease due to lactate dehydrogenase M-subunit deficiency (OMIM:612933)
- NEB (nebulin): Childhood-onset nemaline myopathy (ORPHA:171439, frequent)
- RNASEH2A (ribonuclease H2 subunit A): Aicardi-Goutières syndrome (ORPHA:51, occasional)
- GABRA3 (gamma-aminobutyric acid type A receptor subunit alpha3): Thyrotoxic periodic paralysis (ORPHA:79102, frequent)
- RRM1 (ribonucleotide reductase catalytic subunit M1): Autosomal recessive progressive external ophthalmoplegia (ORPHA:254886, occasional)

Genes in whose patients this phenotype was looked for and not seen (1):
- EMD (emerin): dilated cardiomyopathy 3C (OMIM:301163, 0/7)

Further genes annotated to more specific terms (24):
PI4KA KIF1A SPAST KIF5A ATP13A2 RTN2 VAMP1 MLIP PHKA1 ATP2A1 ABCD1 PFKM MT-ATP6 PYGM DNAJC6 DARS2 LDB3 PODXL ZFYVE26 SLC16A1 SYNJ1 CAV3 ANO10 MAPT
